Organism: Mus musculus
Source: Enrichr library MGI Mammalian Phenotype Level 4 2024
Set type: genes associated with a phenotype
Resource: http://www.informatics.jax.org/

Genes (11):
- Ppt2 (palmitoyl-protein thioesterase 2)
- Lpar6 (lysophosphatidic acid receptor 6)
- Sgpl1 (sphingosine phosphate lyase 1)
- Htr3a (5-hydroxytryptamine (serotonin) receptor 3A)
- Itgb4 (integrin beta 4)
- Ahr (aryl-hydrocarbon receptor)
- Cab39l (calcium binding protein 39-like)
- Lamc2 (laminin, gamma 2)
- Esr2 (estrogen receptor 2 (beta))
- Aga (aspartylglucosaminidase)
- TP63

Set: Abnormal Urinary Bladder Urothelium Morphology MP:0000540
